Organism: Homo sapiens
Source: Harmonizome dataset DisGeNET Gene-Disease Associations
Set type: disease
Association: gene-disease associations curated from genetic association studies
Measurement: genetic association by data aggregation from genome-wide association and other genetic association studies

Genes (23):
EZH2, MCL1, NOS2, NOS1, BRD4, MME, DNER, IGH, BCL2A1, HDAC9, BAX, ABCB6, BCL3, CD38, MAPK3, TP53, CD274, PLK1, BCL2, BCL6, CD19, XPO1, MYC

Set: Double-Hit Lymphoma
Link: https://www.disgenet.org/browser/0/1/0/C4285066
